GO term: positive regulation of growth hormone receptor signaling pathway
Species: Bos taurus
Database: Gene Ontology annotations
Description: Any process that increases the rate, frequency or extent of the growth hormone receptor signaling pathway. The growth hormone receptor signaling pathway is the series of molecular signals generated as a consequence of growth hormone receptor binding to its physiological ligand.
Identifier: GO:0060399
Synonyms: positive regulation of growth hormone receptor signalling pathway
Parent terms: is a positive regulation of signal transduction; is a regulation of growth hormone receptor signaling pathway
Regulates: positively regulates growth hormone receptor signaling pathway
Aspect: biological process
Evidence codes: IEA electronic annotation

Genes annotated directly (1):
- JAK2 (Janus kinase 2): involved in, IEA
